Gene set: Other disorders of middle ear and mastoid
Species: Homo sapiens
Database: Enrichr library PheWeb 2019
Set type: genes mapped to variants associated with a trait
Resource: http://pheweb.sph.umich.edu/

Genes (18):
- CHL1 (cell adhesion molecule L1 like)
- CNTN5 (contactin 5)
- DGKG (diacylglycerol kinase gamma)
- DIRAS2 (DIRAS family GTPase 2)
- EDN3 (endothelin 3)
- EEF1E1 (eukaryotic translation elongation factor 1 epsilon 1)
- FSHR (follicle stimulating hormone receptor)
- INTS6 (integrator complex subunit 6)
- INTU (inturned planar cell polarity protein)
- KDM7A (lysine demethylase 7A)
- MED9 (mediator complex subunit 9)
- NRGN (neurogranin)
- OSBPL11 (oxysterol binding protein like 11)
- SERPINE3 (serpin family E member 3)
- SNX4 (sorting nexin 4)
- SPA17 (sperm autoantigenic protein 17)
- UPK3B (uroplakin 3B)
- ZNF521 (zinc finger protein 521)
